# protein-RNA complex organization

Organism: Saccharomyces cerevisiae S288C
Source: Gene Ontology annotations
Aspect: biological process
Evidence codes: IEA electronic annotation

Any process in which macromolecules aggregate, disaggregate, or are modified, resulting in the formation, disassembly, or alteration of a ribonucleoprotein complex.

Genes annotated directly (3):
- PRP16 (DEAH-box RNA helicase PRP16): involved in, IEA
- PRP2 (DEAH-box RNA-dependent ATPase PRP2): involved in, IEA
- PRP22 (DEAH-box ATP-dependent RNA helicase PRP22): involved in, IEA

Further genes annotated to more specific terms (202):
LSG1, RPS0B, SPT5, CKB1, TMA64, NOP2, RSA4, SPB4, TIF6, PAT1, RPL33A, RPS28B, HSC82, BRR1, RRP5, RPL14B, MUD2, REX4, PRP24, MAK21, UTP22, CKA2, LEA1, CKA1, SNR7-L,
CWC2, PRP42, NAF1, NOP53, RPL15B, RLP24, PRP6, PRP45, SMD1, RPS12, SUI3, RPL12B, HSP82, PRP43, YJU2, RPS31, HSH49, SNU13, MUD1, NCL1, LIN1, PRP9, RSM22, PWP2, NAM8,
RPF2, SGF73, RPS27A, HSH155, SMD3, PRP31, ETS1-1, CDC40, TIF3, AAR2, MRH4, DBP10, BUD13, TIF35, RVB2, ETS1-2, MRD1, BCD1, PRP5, HIT1, SHQ1, YSF3, RDS3, RPP0, SNP1,
DRS1, SUI2, CUS2, GCD11, HSP104, RDN18-2, YVH1, CEF1, SKY1, SUI1, SMX2, RPL5, RPL6A, PRP39, CKB2, PRP38, MRPL4, SSA1, LSR1, PRP4, LSM4, RIX1, PRP3, SMD2, SUB2,
PRT1, NOP14, SNR6, FUN12, CWC23, THO1, RRP7, BRX1, SNU71, YHC1, SSF1, YTM1, NOC4, HPM1, RPL15A, SAD1, SYF1, SNR14, MAK11, HCR1, ISY1, EXO84, IPI1, RSE1, SMX3,
PRP18, MSL1, PRP40, PRP28, NIP7, CUS1, RSA3, TIF34, CLF1, ESF2, TIF5, RPS14A, RPS27B, REA1, PRP19, MTG2, PML1, RPL36B, MRT4, RPS0A, SLU7, NSR1, SBP1, NOG1, RVB1,
RSA1, SQT1, RPL25, RPL3, RPG1, PRP21, SPP382, RPS28A, NTR2, RPL40B, SNR7-S, TAH1, RPL11B, SNR19, RPS14B, RPS11A, NIP1, DED1, SMB1, RPL40A, SNU56, RPL10, CWC24, BUD27, MAM33,
RPL6B, MTG1, LUC7, RPL12A, SME1, CUZ1, TIF11, SWT21, IPI3, RPL11A, RPL14A, SPP381, RPS11B, PRP8, RDN18-1, IST3, POL5, NHP2, MSL5, MRM2, RPL36A, SSF2, PRP11, LOT5, PIH1,
SNU114, BRR2

Identifier: GO:0071826
Synonyms: protein-RNA complex subunit organization; ribonucleoprotein complex subunit organisation; ribonucleoprotein complex subunit organization; RNA-protein complex subunit organization
Parent terms: is a protein-containing complex organization
Child terms with annotated genes: protein-RNA complex assembly (196); protein-RNA complex disassembly (11); protein-RNA complex remodeling (3)
